Disease: Heinz body anemia
Species: Drosophila melanogaster
Database: Alliance of Genome Resources disease annotations
Description: A congenital nonspherocytic hemolytic anemia characterized by nonspherocytic hemolytic anemia of Dacie type I with Heinz bodies seen in erythrocytes after splenectomy that has material basis in heterozygous mutation in the HBA1, HBA2 or HBB genes on chromosome 11p15.4, 16p13.3, and 16p13.3, respectively.
Identifier: DOID:0111363
Synonyms: Heinz Body Anemias; Heinz Body Hemolytic Anemia
Parent terms: is a autosomal dominant disease; is a congenital nonspherocytic hemolytic anemia
Evidence codes: IEA electronic annotation

Associated genes (1):
- glob1 (globin 1): implicated via orthology, IEA based on HBA1 (Hsa), HBA2 (Hsa), HBB (Hsa)
